GO term: outer dynein arm assembly
Species: Sus scrofa
Database: Gene Ontology annotations
Description: The aggregation, arrangement and bonding together of a set of components to form an axonemal dynein outer arm, an outer arm structure present on the outer doublet microtubules of ciliary and flagellar axonemes.
Identifier: GO:0036158
Synonyms: ODA assembly
Parent terms: is a axonemal dynein complex assembly
Aspect: biological process
Evidence codes: IBA biological aspect of ancestor; IEA electronic annotation

Genes annotated directly (1):
- ODAD3 (outer dynein arm docking complex subunit 3): involved in, IEA; IBA

Genes annotated directly: involved in, IBA (4):
- ODAD1 (outer dynein arm docking complex subunit 1)
- LRRC61 (leucine rich repeat containing 61)
- DNAI2 (dynein axonemal intermediate chain 2)
- DNAI1 (dynein axonemal intermediate chain 1)

Genes annotated directly: involved in, IEA (5):
ODAD2, DNAAF6, DNAH17, DNAAF1, ODAD4

Genes annotated directly: involved in, IBA; IEA (4):
DNAAF4, ZMYND10, DNAAF5, DNAAF11
